GO term: regulation of phosphatidylinositol 3-kinase/protein kinase B signal transduction
Species: Drosophila melanogaster
Database: Gene Ontology annotations
Description: Any process that modulates the frequency, rate or extent of phosphatidylinositol 3-kinase/protein kinase B signal transduction.
Identifier: GO:0051896
Synonyms: regulation of phosphatidylinositol 3-kinase signaling/protein kinase B signal transduction; regulation of PI3K-PKB/Akt pathway; regulation of PI3K/Akt signal transduction; regulation of PI3K/PKB signal transduction
Parent terms: is a regulation of intracellular signal transduction
Regulates: regulates phosphatidylinositol 3-kinase/protein kinase B signal transduction
Child terms with annotated genes: positive regulation of phosphatidylinositol 3-kinase/protein kinase B signal transduction (17); negative regulation of phosphatidylinositol 3-kinase/protein kinase B signal transduction (10)
Aspect: biological process
Evidence codes: IBA biological aspect of ancestor; IEA electronic annotation

Genes annotated directly (5):
- Pten (Phosphatase and tensin homolog): involved in, IBA
- dj-1beta (dj-1beta): involved in, IEA
- mTor (mechanistic Target of rapamycin): involved in, IEA
- DJ-1alpha (DJ-1alpha): involved in, IEA
- CG42271 (uncharacterized protein): involved in, IBA

Further genes annotated to more specific terms (23):
- Cad96Ca (Cadherin 96Ca)
- CG6005 (uncharacterized protein)
- chico (chico)
- Cul1 (Cullin 1)
- CycG (Cyclin G)
- Ddr (Discoidin domain receptor)
- dnt (doughnut on 2)
- drl (derailed)
- Drl-2 (Derailed 2)
- InR (Insulin-like receptor)
- Lnk (Lnk)
- Lpin (Lipin)
- Lst8 (Lst8)
- mts (microtubule star)
- PIP4K (Phosphatidylinositol 5-phosphate 4-kinase)
- Ptp61F (Protein tyrosine phosphatase 61F)
- Pvr (PDGF- and VEGF-receptor related)
- rictor (rapamycin-insensitive companion of Tor)
- Sin1 (SAPK-interacting protein 1)
- slmb (supernumerary limbs)
- step (steppke)
- trbl (tribbles)
- wdb (widerborst)
